Organism: Rattus norvegicus
Source: miEAA, miRWalk GO mature

microRNAs (8):
rno-let-7a-5p, rno-miR-1-3p, rno-miR-133a-3p, rno-miR-18a-5p, rno-miR-21-5p, rno-miR-221-3p, rno-miR-222-3p, rno-miR-23b-3p

microRNA set: GO0006919 activation of cysteine type endopeptidase activity involved in apoptotic process
